Organism: Homo sapiens
Source: Harmonizome dataset COMPARTMENTS Text-mining Protein Localization Evidence Scores
Set type: cellular component
Association: protein-cellular component associations from automated text-mining of biomedical literature
Measurement: association by text-mining

Genes (73):
- EGFL6 (EGF like domain multiple 6)
- C12orf57 (chromosome 12 open reading frame 57)
- TRPC4AP (transient receptor potential cation channel subfamily C member 4 associated protein)
- RAB42 (RAB42, member RAS oncogene family)
- KCNV2 (potassium voltage-gated channel modifier subfamily V member 2)
- EFS (embryonal Fyn-associated substrate)
- UST (uronyl 2-sulfotransferase)
- DGKQ (diacylglycerol kinase theta)
- NR1D2 (nuclear receptor subfamily 1 group D member 2)
- DPP6 (dipeptidyl peptidase like 6)
- ACAN (aggrecan)
- CHST3 (carbohydrate sulfotransferase 3)
- PERP (p53 apoptosis effector related to PMP22)
- LST1 (leukocyte specific transcript 1)
- RIMS1 (regulating synaptic membrane exocytosis 1)
- IVD (isovaleryl-CoA dehydrogenase)
- PRPF3 (pre-mRNA processing factor 3)
- RPGR (retinitis pigmentosa GTPase regulator)
- POU2F1 (POU class 2 homeobox 1)
- PRPH2 (peripherin 2)
- C1QTNF5 (C1q and TNF related 5)
- DGKA (diacylglycerol kinase alpha)
- SOX5 (SRY-box transcription factor 5)
- NR2E3 (nuclear receptor subfamily 2 group E member 3)
- SEPTIN4 (septin 4)
- SOX6 (SRY-box transcription factor 6)
- ADAMTS3 (ADAM metallopeptidase with thrombospondin type 1 motif 3)
- CGA (glycoprotein hormones, alpha polypeptide)
- KRT38 (keratin 38)
- GJA8 (gap junction protein alpha 8)
- ZFYVE9 (zinc finger FYVE-type containing 9)
- LAX1 (lymphocyte transmembrane adaptor 1)
- UBR5 (ubiquitin protein ligase E3 component n-recognin 5)
- DDX6 (DEAD-box helicase 6)
- ACSL1 (acyl-CoA synthetase long chain family member 1)
- FNDC1 (fibronectin type III domain containing 1)
- PRIMA1 (proline rich membrane anchor 1)
- TXNL4B (thioredoxin like 4B)
- AGAP2 (ArfGAP with GTPase domain, ankyrin repeat and PH domain 2)
- ABCA4 (ATP binding cassette subfamily A member 4)
- ADAMTS4 (ADAM metallopeptidase with thrombospondin type 1 motif 4)
- KRT15 (keratin 15)
- CARD10 (caspase recruitment domain family member 10)
- IL26 (interleukin 26)
- TECTA (tectorin alpha)
- HTRA1 (HtrA serine peptidase 1)
- RPIA (ribose 5-phosphate isomerase A)
- SEPTIN7 (septin 7)
- EMILIN2 (elastin microfibril interfacer 2)
- FTL (ferritin light chain)
- CARD16 (caspase recruitment domain family member 16)
- FTH1 (ferritin heavy chain 1)
- RBP3 (retinol binding protein 3)
- MMP3 (matrix metallopeptidase 3)
- GUCA1A (guanylate cyclase activator 1A)
- PDE5A (phosphodiesterase 5A)
- LUM (lumican)
- BGN (biglycan)
- B3GAT1 (beta-1,3-glucuronyltransferase 1)
- VIP (vasoactive intestinal peptide)
- IRF6 (interferon regulatory factor 6)
- NPPB (natriuretic peptide B)
- TNFAIP2 (TNF alpha induced protein 2)
- SCP2 (sterol carrier protein 2)
- THBS3 (thrombospondin 3)
- RAN (RAN, member RAS oncogene family)
- CDK13 (cyclin dependent kinase 13)
- SERPINB6 (serpin family B member 6)
- IL33R (interleukin 33 receptor)
- KRTAP1-1 (keratin associated protein 1-1)
- GJA1 (gap junction protein alpha 1)
- PTCH1 (patched 1)
- RICTOR (RPTOR independent companion of MTOR complex 2)

Gene set: collagen and cuticulin-based cuticle extracellular matrix part
Any constituent part of the collagen and cuticulin-based cuticle extracellular matrix, a collagen and cuticulin-based noncellular, multilayered structure that is synthesized by an underlying ectodermal (hypodermal) cell layer. (Gene Ontology, GO_0060103)
